# ZNF577 (zinc finger protein 577)

Organism: Homo sapiens
Source: ChEA3 tissue library, heart
Content: genes co-expressed with the factor in samples of this tissue

Co-expressed genes (300):
CRYZL1 PTCD2 ZNF585B TNRC6A ATG14 TUBE1 MTRF1 ICA1L CLK4 VEZF1 C8orf44 SLC25A27 LIPT1 RIC8B OGA ZMYM6 GUF1 FOXJ3 TEFM ZNF224 ZNF33A ZNF17 N4BP2L2 SPG11 TRMT10B
CNOT4 ZNF248 ZSCAN26 ARMC8 NR2C1 ZC3H8 TAF9B MTPAP ZSCAN30 SETDB2 ZDHHC17 BICRAL MED17 UBN2 CUL4A RSPH3 ZNF615 FAN1 SYNJ1 NR2C2 ZNF776 ZNF791 ZNF41 ALS2 TENT2
EZH1 RCOR3 ZNF394 ZNF606 DDHD2 UBE4A APPL1 QRSL1 FBXO3 PCCA TCEANC2 RBM28 LATS1 ZNF559 EMSY BIVM KMT5B TCAIM MKLN1 AFG1L DDX59 ELF2 CAPN7 KBTBD2 GK5
ICE2 ZNF619 ZNF680 ZBTB25 KPNA4 RELCH MLH3 EPC2 DYRK1A FBXL3 COX15 FAM76A GPALPP1 MSL2 ARHGAP12 RP11-213G2.3 OGT MORC3 STX7 USP46 BBS2 ZFYVE16 EFCAB7 ZDHHC15 ZNF780B
ZNF432 RNF125 NCOA2 ARL14EP BRD10 NHLRC2 KIF3A TRMT13 UIMC1 TMEM192 MSI2 RBSN ZNF542P KRIT1 RBL2 RUFY3 TCTN1 PTPDC1 ZCCHC4 SRRD TMEM67 NAPG PAN3 CEP95 TFDP2
AGO3 ZNF181 SOS2 PPP4R3A ZNF7 ZNF527 MAP4K3 FAM135A AFF1 WDR20 GIGYF2 SFMBT1 GZF1 PPID MAP3K2 VPS8 ZFR DPP8 ZMYM5 PTGR2 INPP4A FBXO34 ITCH OSBPL1A NAPB
CCNT2 ZNF507 SNRNP48 MTMR9 KIF1B FCHO2 GPR155 OPA1 PIK3R4 TM2D1 PEX13 KIAA1143 NEK1 RNF168 IBTK BKGD NDUFAF7 RMDN1 GSAP EIF2A VPS36 CBR4 ZNF562 SECISBP2L NAA16
HECTD1 ANKRD10 RBAK STXBP3 DZIP3 MIA3 FBXW7 MDM4 DRC3 SEPSECS TAPT1 SMARCA2 LRRFIP1 TRPC1 NLRC3 ZNF480 GPBP1 SAR1B AGO4 ANGEL2 PRMT3 DPH6 KIF16B COG3 TTC14
SLAIN2 RABL3 ZNF799 RP11-437B10.1 LRRC57 SATB1 USP25 OTULIN PTPRM DMTF1 RAPGEF2 MRTFB MRPS30 ARMC2 SCAF11 TRPM7 YIPF6 USP8 HSD17B4 TARS3 ZNF594 NAPEPLD ARFGEF1 MPHOSPH8 SGCB
SUPT7L NPHP3 CEP85L THUMPD1 ICE1 AC074141.3 IFT172 KLHDC10 SNX1 IKZF5 MFN1 AEBP2 NHLRC3 ZNF230 SLC7A6OS THAP12 TOMM70 LIAS NR3C2 ZNF587 ZNF329 VPS54 EXOC1 GLIPR1L2 STK3
NADK2 ZNF684 PPP2R5C PDZD8 GCFC2 CDK5RAP2 CLN5 USP45 AKAP11 ZNF431 ZMYND11 MTMR10 ZFP62 PHC3 LCLAT1 DDX6 SENP7 SNX13 DOP1A STAG3L5P MRPL42 PCMTD2 ASH1L USP7 FASTKD2
CPEB3 ZNF426 VWA8 TMEM170B CLPX CENPC PPWD1 GCLC BMPR1A SESN1 TMOD2 CFAP418 USO1 MAP3K4 ODR4 TNRC6C ANKMY2 TRIM52 CEP43 ZNF721 YOD1 TPP2 RUFY2 HEMK2 DRC8
